Phenotype: abdominal segment border muscle
Species: Drosophila melanogaster
Database: FlyBase phenotype annotations (phenotypic class, or the anatomical structure affected)

Genes whose perturbation gives this phenotype (1):
- Sema2a (Semaphorin 2a): Sema2a<ex59> PMID:9604933; Sema2a<03474> PMID:9604933; Sema2a<03021> PMID:9604933
